# st8sia4

Organism: Homo sapiens
Source: Harmonizome dataset GeneRIF Biological Term Annotations
Set type: biological term
Association: gene-biological term associations from literature-supported statements describing functions of genes
Measurement: association by literature curation

ST8 alpha-N-acetyl-neuraminide alpha-2,8-sialyltransferase 4. The protein encoded by this gene catalyzes the polycondensation of alpha-2,8-linked sialic acid required for the synthesis of polysialic acid, a modulator of the adhesive properties of neural cell adhesion molecule (NCAM1). The encoded protein, which is a member of glycosyltransferase family 29, is a type II membrane protein that may be present in the Golgi apparatus. Two transcript variants encoding different isoforms have been found for this gene. [provided by RefSeq, Jul 2008] (NCBI Entrez Gene Database, 7903)

Genes (4):
- ST3GAL5 (ST3 beta-galactoside alpha-2,3-sialyltransferase 5)
- ST8SIA4 (ST8 alpha-N-acetyl-neuraminide alpha-2,8-sialyltransferase 4)
- CD9 (CD9 molecule)
- ST8SIA2 (ST8 alpha-N-acetyl-neuraminide alpha-2,8-sialyltransferase 2)
